Organism: Mus musculus (genes given as human orthologs)
Source: Harmonizome dataset Allen Brain Atlas Adult Mouse Brain Tissue Gene Expression Profiles
Set type: tissue
Association: gene-tissue associations by differential expression of gene across tissues
Measurement: gene expression by in situ hybridization

High expression (769):
COMMD1, INHBA, CCDC73, COX15, SLC25A21, GKN1, CDH16, SH3TC1, ACTL6A, RAPGEF6, NDST4, GPR65, SLC60A1, GRIA3, IPO13, MARVELD1, OR1Q1, NMT2, TMEM181, NXPE4, PDE6B, TCF15, SRR, MAP3K10, TENM4,
METTL5, TSN, ANGPTL4, CYCS, HES1, ALDH3A1, IL5, GFER, MXD1, OCEL1, PFKL, MKRN2OS, CLEC7A, OR1I1, NDRG3, PRG3, HNRNPR, CDC42SE1, CTSE, POLB, DPP4, NEU2, LYPD5, SERPINA5, B3GAT1,
TOP1, CDCA8, TBC1D21, NAV1, PPM1E, TATDN3, ADGRB1, SNTG2, RAPSN, ATP10B, CCDC80, GBP2, LYZL1, NPFFR2, EMP1, SNAPC2, CHD3, PTN, PIK3C2A, ARL13A, STRA13, GCNT1, PLIN1, GNG4, DPF1,
C1orf162, ACOT4, NTRK2, SALL1, ASXL3, RAB3GAP2, ZBED5, TXNDC17, TEX35, DLGAP4, SLC9A9, MS4A13, NCOR1, ATRX, SLFNL1, PCDHA13, REC114, BRK1, ATP1B1, AQP11, TFPI2, CCL5, YBX1, CNTLN, MICU1,
EFNA4, NCDN, HCN3, FGF8, AMBP, PDSS2, BRWD3, CRTAC1, XPNPEP1, DNER, CAP1, HOMER2, TRA2A, GSTM1, MAS1, SIX6, ZBTB26, MMP21, MCM3AP, UQCRC2, SSUH2, CACNA2D4, LRRC63, TIPE1, RAD51C,
PABPC1L, PNRC1, SRGAP3, TBPL1, VIPR2, NTNG2, AZIN1, PPP1R3C, EOMES, RASA2, LGR6, MAGI2, GTF2H1, SLITRK4, FBXO48, SIPA1L1, CIDEA, UBR3, CD247, SYT1, PRRT4, PALM3, FBLN2, LIPT1, ZSCAN12,
TSPAN7, ISM1, ITGAD, GALNTL6, SFPQ, KANK3, GATA2, FTH1, CAPG, NAB2, TPP2, NAB1, OR1B1, CHST9, NLRP3, FILIP1L, PRRC2B, DDR2, NR0B2, GAREM1, ZNF148, CIMAP1C, FAM3C, OR1L6, CSN3,
DCTN3, PDE4A, GKN2, CDHR1, KCTD20, LARGE2, FGF12, RAB44, MAP3K1, WNT8A, OXSM, FOSL2, USP51, FAM163B, ENDOU, MS4A2, ZMYND11, ITGAV, LRIT1, PCBP3, RSL24D1, IRAG2, WNT5B, NEMP2, PCDHGA12,
GP1BA, ACAD10, ZNHIT2, YES1, C5orf63, IL5RA, USF3, ANKRD10, FBXL14, OR10A2, NUP107, KIF26A, OTX1, FJX1, CPNE8, ATAD2, RALGPS1, CHD5, FCN1, KLC1, SVBP, CAMK2D, SLC2A12, MEIS2, DLGAP2,
CCDC122, OR10C1, CXCR3, NPHP1, AGBL3, SEBOX, PSTPIP1, INCA1, SSB, ROBO2, USB1, CENPF, HAS1, TNPO1, SLC13A2, TERF1, LAMA4, ZNF778, RAB19, SUSD5, PPIB, SPATA22, UBA7, PDCD4, SPATA16,
FZD10, PIERCE1, EPN2, GRB2, CPN1, EXOC3L4, MYOT, PAK6, SUPT6H, CXXC1, MCPH1, NMB, FAM171B, SHC4, TAS2R31, CCDC9B, LAMA3, PROKR2, GRIN1, RNF183, CIC, TMEM234, BAIAP2L2, FGFBP1, CCT6B,
DDN, TRAPPC2, PTX4, GUF1, KIAA0040, ORC5, GARIN5B, GAPDH, GAPT, TTLL1, XKR4, USP21, ERC2, PLP2, ARRDC5, PLEKHA2, GEN1, GSE1, DCX, RBM5, SYNPR, PSMA8, CACNA1D, PTGES, PDE4DIP,
CIAO2A, DLX1, NFXL1, ENPP1, NRROS, ZNF839, PPM1K, MS4A3, COMMD3-BMI1, CDO1, TMPRSS11F, NEUROG2, CAMSAP2, C4orf17, DOLPP1, CDK17, EPPIN, BAMBI, FGF4, CFAP300, PRR15L, KCTD19, PBX3, ALAS2, PUS10,
PPFIBP1, TUBGCP2, DYRK1B, FGL2, ANKRD1, FASTKD5, NDNF, SLTM, HAS2, SP8, GMPR, CD177, RALB, LAS1L, DYRK1A, OR4K1, SIGIRR, ZNF286A, FILIP1, ZKSCAN5, IRF4, KCNB2, PRSS23, FAM216A, MCRS1,
SAG, RAB5IF, SIRPB1, JARID2, IL18, RBM7, TSLIG3B, SMCO2, TAS2R10, PTGS2, PGM2, MATN2, FIGLA, CERS4, ZFAND2A, C16orf95, FSTL5, SLC1A5, OCIAD2, DNAL1, TIAM1, C3orf18, NOC2L, STK11IP, OR10S1,
CNIH2, INS, RIOX2, TNFAIP2, ABCA12, AURKC, APH1A, SLC22A14, SLC9B1, LRRC55, TRIM45, CACNG5, SIM1, UVRAG, MACROH2A2, ZNF14, PWP1, JAML, IMP3, HNMT, SIGLEC1, APP, SERPINB2, CDKN1A, NLRP9,
SULT2B1, GPRC5A, COL6A1, MTMR9, KNG1, FOXJ3, MED22, CIZ1, CRISP1, CINP, FAM174C, FURIN, NECTIN1, AFG2A, C4orf36, RAB5A, FOS, CSGALNACT1, C20orf173, RAB3D, PNMT, UBL5, WDR25, NEK8, BTRC,
TBC1D23, SLF2, NEGR1, SNTA1, DUSP23, OTOP2, SLC25A22, IL17B, GABRR1, PRIM1, C1QTNF4, SCNM1, ZDHHC13, SNX10, GNAI1, GSTCD, LRATD1, PAN3, CEBPE, MYOZ1, RPP21, KRT6B, CDH9, WNT7B, GALNT4,
CPE, CHAC2, ADAM20, LUC7L3, ACOT1, C5orf34, SNX20, RASL12, EYA3, COMMD3, DLX4, VSIG2, SLAMF7, CLIC1, NAT8B, RRAGD, RAD17, MMP7, SYT10, CEP95, ETF1, C1D, ZSCAN5B, FABP4, MZT2A,
PCP4, CA7, TMCO6, UBE2K, PCK1, BCL11A, CA1, CEND1, PPIC, TRIML1, DOCK8, SPMIP9, RUFY2, DLX3, PKP4, NHP2, H3C15, CCDC57, SETDB2, HOXA7, TXN2, HIVEP3, P3H4, TTPAL, MED9,
DMTF1, ABCC6, A3GALT2, SMARCAD1, PRND, FBXO8, ZNF202, CDK11A, LARS1, NAV2, PTK6, BPIFA1, BRPF3, ZFYVE26, BMF, IL1RN, LUC7L2, BET1, PPP2R1A, FAM47A, REPS2, SOX4, GPAT2, LRRC4C, TBX2,
DERL3, DNAL4, CTTNBP2NL, VSTM2B, NUP93, ATP6V1B2, CDC27, AFF1, UGT2B17, MAFF, AQP7, KCNV1, KDM3A, ROM1, MAP2K2, ADAMTS7, ZFR, ZMAT5, INHBC, RTN4, FAM184A, CS, IGSF3, GP6, PRCC,
RBM15B, CELSR3, PAPSS1, TMEM38A, PNPLA1, OPCML, HGS, LLPH, NPC1L1, RAB39B, PRKCA, CCDC88A, NAGLU, TMEM40, HSPA2, TRAT1, NOTO, FMN2, INSYN1, KLF11, HSD3B1, FTMT, TEAD4, GRID1, NAA60,
DCLK2, C16orf96, BMP2K, RBM17, NET1, SNAP25, SLC16A8, RUFY4, DHX29, KBTBD12, HYAL3, GNRH1, ARHGAP42, SLC17A5, LYZL4, ESYT3, UBP1, LYPD3, DEGS2, GRIK5, ALKBH8, H2AC25, PTP4A1, KANSL1L, SELENBP1,
SLC12A1, KRTAP15-1, GRAMD2A, CBY1, CXCR2, TMTC3, LYG2, ADAMTS18, SLC30A10, UQCC2, SH3RF1, BRD3, CD22, SRSF6, RAB3B, PLPPR5, POLD3, STXBP6, CHST6, AQR, PACRGL, RMND1, HOXA10, CETN3, DCLRE1C,
TMEM106B, NRTN, LSM3, SLC13A5, SH2D6, PER1, VAMP2, TPR, KLHL14, POLA1, DYNC1H1, KLHL29, ZDHHC11, MYOCD, FBXO4, AFM, RFX3, KCNF1, MMACHC, HOXC8, DPYS, CD37, SLC25A38, SLC5A11, PELI1,
IL36B, LRRC30, TOMM40, NTM, CTSK, FOSB, FUCA2, LDLRAD3, IRF2BPL, HTR7, OTUB2, RBPMS, SYT7, SON, GPR35, PDE6H, TMEM202, UGT2A1, SPNS3, CARM1, YTHDF2, EHD2, SIM2, STK40, MAPKAP1,
DLX2, ARHGDIB, ACTR1A, JUN, DNAH7, SORCS2, P2RY10, TBC1D14, BTAF1, PRSS46P, RUBCNL, NME6, USP27X, PRSS12, H2BC17, COPZ1, ARK2C, DRAP1, TMEM217, CDIN1, PDZK1IP1, SIX2, CLPB, MRPS23, FNDC3B,
FER1L5, PGLYRP3, ABI1, DEPDC1B, PAH, NFIA, FAM20C, WBP1, WDR37, FTCD, ITGB1BP2, PIAS2, CPB2, FGFR4, C11orf96, ADAMTS19, ARHGEF1, FASLG, CDC42SE2, QKI, PTGR1, C9orf43, ZNF513, MTAP, FYB1,
ZHX1, MGAT4C, DACT1, CCNYL1, ASB10, EIF6, CCDC27, RNF223, PTPRO, CCDC81, LGR4, SPOP, LY9, NUP58, ACYP1, TRIP13, GZMA, CEP63, ZBTB40, TPPP, NMRK1, GSDMA, GAL3ST2, RETN, GUCY1A1,
PLA2G4E, ACKR2, TMEM114, GADD45G, BPTF, ZNF503, HDDC2, GABPA, TSHZ1, POLR2D, OR10W1, TRMT6, LGR5, RHEBL1, GTF2E2, GRAMD1B, KDM5B, SLC4A1, FBH1

Low expression (806):
LYSET, R3HDML, CLDN14, PSMF1, IFT70B, TMED1, LIPT2, POLR1C, IL12A, DPPA5, TMEM43, DNALI1, RXFP2, P2RX7, CHRNA1, OTX2, AIFM2, BDH2, PIWIL4, HDHD3, DOCK7, PTTG1, ZFTRAF1, IL20RA, AGTR2,
DNPEP, LOXL2, COP1, TECTA, SMG6, SLITRK6, NEK4, TAS1R1, SLC1A6, SLC24A1, UNCX, TRAPPC4, DENND1B, RPL27, OR5A1, ZHX3, CCBE1, CSTB, WDR54, CHEK2, FLNB, PANK4, NSL1, IGFALS, DIPK1A,
GGCT, FAM149A, TMEM258, TRMT10B, CHST3, RSAD2, STC2, NAXE, KLHDC10, ECI2, APLN, ITPR2, M6PR, RGCC, NDUFB2, MRPL22, ACKR3, UCP3, TYW1, BLOC1S1, CCDC13, NFIC, ATMIN, SDHD, GLB1,
TRPV6, FOLR1, MYLK3, RHOJ, KIZ, DSG3, MIA2, CTNNA1, CSGALNACT2, HCCS, CREBRF, MIS18BP1, SLC30A5, PDCD2, SPAG9, JAG1, CHIT1, RNFT2, SLC7A10, LTBP3, ITPRID1, PDIA4, CAPRIN2, CYB5R2, STARD10,
OPTN, NXT2, GHSR, PCP2, FNTB, IL9R, TRIM71, CDKN1B, TXNDC8, ST8SIA4, TTLL10, MMGT1, SLC30A7, IQCF5, DYTN, PHAX, WDR44, MAB21L1, CFAP157, TMEM208, TNS3, CCDC82, ARAP1, CREBL2, ZNHIT6,
BATF, TMEM263, LPXN, RUNX3, CLASP2, SNIP1, NAF1, CA9, TULP1, PTCHD3, OFD1, ME1, ATP6V1G1, G6PC3, ANKRD55, A1BG, RPL6, AGRP, CTRB2, B3GALNT2, FBXW8, KCNJ12, MAD1L1, TCAIM, KLF6,
GNRHR, SMC2, PLEKHS1, CRACR2A, ZNHIT1, ECI1, FGGY, GPN1, ZMYM1, ETFRF1, DUSP12, SIN3A, C5orf52, ZNF605, UNC45B, PAXBP1, CYP4A22, HDLBP, NKAIN3, SEC16B, FAM221A, STK17B, PIDD1, SLC24A5, SLC25A13,
VARS2, FREY1, MYOF, PHLDB2, UBFD1, GAB2, MAEA, RGL2, MPP1, LKAAEAR1, EPHA8, CNOT2, ALDH1A1, CDNF, NDUFS6, LHX1, DVL1, ZNF277, TMC3, NUPR2, QNG1, LAMTOR2, POGLUT1, KRT8, ESRRB,
EPHB2, IRX2, ELK4, AKR1E2, ACP1, NUDT17, LNPK, ATE1, ACSM5, CELSR1, COL8A1, CCDC25, MTSS2, GHR, HGD, PRODH2, MVB12B, GSS, NDUFA8, PLCD4, DNAAF19, ALKBH2, PITX2, SQLE, RLN3,
HMX1, FEZ2, COPS9, WDR89, OOEP, PTGES3L, CEP192, CHCHD2, MPC1, NSG1, LRPPRC, TEX26, EPHA1, COPRS, CR1L, TIMM8B, GUCA2A, SFMBT2, RIGI, WDR59, MPI, OLA1, CCL4, RAMP3, NHEJ1,
BBS2, SFXN4, RIC3, HOXA9, EN2, KCNJ14, TTI2, GRPEL2, LUZP2, TAF1A, CRIPT, INTS12, IRX3, ZNF622, PROX2, EBF2, LRRCC1, LOC100129361, SPINK8, FEM1B, OVGP1, RNASEH1, MYL2, MTUS2, PSMA6,
ABRAXAS2, CUL9, CD55, AGA, TRAM1L1, CLCN5, CENPL, BOD1L1, MRPL55, SMAD5, GGACT, WTAP, EDEM3, LRRC39, MRPS10, RIMKLB, EPHB3, DIS3, PMS1, DTL, ARHGEF40, CASKIN1, SECISBP2, MRPS24, RPS6,
ALG6, TIMM10, GTF2H4, PRRG4, ATG2A, TRMT112, SNAP47, MMUT, RUNX1, STYK1, SERPINI2, DIP2C, CHCHD4, LXN, TEAD1, CWF19L2, RAB9B, SFXN1, BCAP31, RECQL5, SPG7, ALG2, UBA2, SACM1L, SNX27,
ELF4, MASTL, PHF1, NAA50, ANXA10, SLC25A33, FRMPD1, IRX1, H1-6, FAM8A1, EML3, CECR2, ST6GALNAC1, PCDHB4, IL12B, TMC6, RPS4Y1, SUSD2, KIAA1614, CNNM3, KBTBD2, PDCD6IP, CAVIN1, TDP2, TCF20,
RGN, ANKRD9, TMEM11, EIF1B, RPL26, CYP4F22, KIDINS220, SPATA4, PLXNA1, TBC1D31, PRPF4, SUSD1, TTC19, NEDD9, CCT8, PPARD, ATP7B, EDN1, DUS2, HMX3, MAFK, PHAF1, KDELR2, CIITA, TSKU,
ZCWPW2, MITD1, CLCN6, FGFBP3, FES, TAB1, CCDC186, IFT122, VPS51, MFSD1, GAL3ST4, CCDC146, STK33, XKR7, DSG4, EEF1E1, ESRP2, NUCB1, SEPTIN9, NPAS3, PGM1, SLC30A4, KCNN4, ALDOB, LRRC18,
TDRP, CROT, APEX1, SLCO1B3, TAAR9, FOXO4, PYCR2, TRIM72, SPAG4, USP10, ENTPD3, SLC7A13, MARCHF3, CWC22, SLC39A9, EMB, PKP2, SLC35G2, LGALS2, NMRK2, OPN4, GOLPH3L, DCAF5, ANGPTL6, CAD,
GALK2, PHKG1, XKR6, ZBBX, INPP5E, CFAP276, RAMAC, NENF, KCTD18, CYP8B1, TCAP, AMDHD1, ST6GALNAC3, SYNDIG1, GSDMD, GAS6, BLOC1S5, RHCG, MAT1A, PLCB4, LYPD6B, ATP6V0E2, GALR2, CPT1A, MTBP,
LMTK3, ABCA3, TRIM59, GPR108, PYROXD2, TBCD, ZNF274, DRG2, USP5, PRR18, DGKQ, HSPD1, FGF20, WNT9A, NDST2, ASPG, JHY, AMER1, CYB561A3, CYSLTR1, SLC38A12, ADAM7, KREMEN2, EME1, TTLL8,
GRSF1, SPTA1, SLC35H1, CENPU, DBH, ZNF175, C1S, UROS, LRRC75B, DIXDC1, BANF2, PARD6A, GEMIN7, COL15A1, ALPL, USP35, IL6ST, RBMS3, PALS1, PER2, TSC1, SCIN, WWTR1, EVPL, EPCIP,
NINJ1, AGR3, THADA, STAT5A, BET1L, OCRL, UNC119B, NDUFAF3, CFAP100, IL33, ATP1B4, KHNYN, RAD23A, BCAM, NUDT12, WFDC9, GJD3, ENPP6, PMEL, PRSS58, ZFX, KANK4, TCP11L1, TAOK2, OR4C3,
CD80, DAP, SCAMP1, PNKD, ZCCHC7, TGM5, KLF7, CLASP1, MTSS1, TMEM126B, GRB10, SKAP2, COLGALT1, PALS2, TEKT1, ANKRD65, GPLD1, MIA, GYS2, MME, DCST1, PTPN11, PRICKLE3, INO80D, TLX1,
SPINK5, RHBDD1, CDH18, CEP128, ELOVL1, RPS8, PRSS35, EPHB6, C5orf15, IFTAP, THAP12, MAGEE2, AMPD2, URB2, ZNF593, RCAN3, MYO1H, CBFB, MSH6, GNG5, FBN2, DBP, ZNF408, CYTL1, DARS1,
TRPV1, OXNAD1, FOXO3, MRPL47, CABLES1, ACADL, PGR, NAE1, CCL28, EPM2A, ERCC5, CFDP1, SRPK3, MTA3, ASB1, SORD, IDO1, GDI2, FH, DHRS1, DALRD3, LMF1, ZSWIM7, PDILT, ACBD3,
IRF6, GNA13, WNT11, PPARG, OR5J2, GZMK, RPS20, RABAC1, EXOC1, BMS1, UGDH, CYTH1, TTC21A, SLC12A5, CYP26B1, RGS16, FBXL18, ANKRD27, NRN1L, CHRAC1, TAX1BP3, MECP2, GATAD2A, DCAF6, EDIL3,
AK4, NAT9, FARSB, ACY1, ELMOD3, MIF, RYK, MMP2, GTSF1, IL12RB1, GAL3ST3, CCDC184, SACK1G, EIF2AK4, STAP1, CHPF, SPATC1, CRYGS, NAP1L4, PREPL, VWC2, CDH7, DNAH1, ADAMTSL2, ELOVL2,
USP53, RNF19B, DNAJC1, PTPRCAP, KLK10, RTP4, ZMAT2, TATDN2, ADPRHL1, BEND6, METTL4, TAF13, TMEM256, NHS, ANKRD16, EIF3F, PCNX3, HAPSTR1, GML, MAPRE3, LRRC14, HOXC4, TBCE, C19orf81, DCTN2,
SLC6A18, NADK2, PNPLA7, F8, HIGD1B, CRYBB1, TMEM39A, KIF3A, SSR1, NDUFA12, TGIF2LX, PPP2R2D, PUS7L, FAM120B, RPRD2, NMNAT2, SPRY3, ITPKB, ATG4B, GLYR1, UTP14C, NRF1, CLEC12A, PEMT, MRPS18A,
EID1, DBT, CARMIL3, KLRD1, NCS1, FZD6, COG7, RPL28, ZBTB18, MPL, SLC16A1, RAB4B, ZZEF1, INSIG1, ADH4, HAL, NOL6, LAMTOR1, LSG1, SLC27A2, PBLD, TMEM33, SLC35A4, SCAF11, ATF7,
LRRC46, PTOV1, SIX3, JMJD6, TSC22D4, DUSP11, TARBP2, REM1, AKR7A2, SP1, COMMD8, HPX, MRPL52, TNFSF18, NEK1, CLEC4F, ZNF384, TTK, DOC2A, SLC30A9, MAN2A1, TNKS, DEGS1, CC2D1B, ITGAX,
SPAG6, RIDA, ODAD1, ZC3H14, CXCR6, TMEM177, SEM1, LGI4, ANKK1, ACER2, CEP55, HK2, GTPBP8, REN, ST8SIA6, SCRG1, SPEM1, WASHC3, FGF9, TNFRSF14, DLGAP5, PHKG2, OARD1, PSEN1, ESRRG,
LOC100130301, PSD4, ATIC, GLT8D2, CYB5R1, RMND5A, PMVK, TNS2, ATP8A2, TLK2, FRMD5, ALDH5A1, EIF2B3, TSPYL5, CD209, YIF1B, MPP4, DDX56, JPT2, ELOVL7, RPGRIP1L, SLC16A6, ATP2A2, F2R, TRIM63,
GREB1, TKTL2, KATNIP, BCLAF1, OR52B4, ARHGAP28

Gene list: layer 1 of AOV cortex
